Disease: Lymphoma, Follicular
Species: Homo sapiens
Database: DisGeNET, curated associations
UMLS: C0024301
Class: Neoplastic Process

Associated genes (20):
- BCL2 (BCL2 apoptosis regulator): score 0.60; CTD, ORPHANET; 4 papers
- EZH2 (enhancer of zeste 2 polycomb repressive complex 2 subunit): score 0.60; CGI, CTD; 1 papers
- HLA-DRB1 (major histocompatibility complex, class II, DR beta 1): score 0.47; ORPHANET; 1 papers
- BCL10 (BCL10 immune signaling adaptor): score 0.42; CGI; 0 papers
- BCL6 (BCL6 transcription repressor): score 0.40; ORPHANET; 1 papers
- IGH (immunoglobulin heavy locus): score 0.40; ORPHANET; 1 papers
- CREBBP (CREB binding lysine acetyltransferase): score 0.39; CTD; 1 papers
- KMT2D (lysine methyltransferase 2D): score 0.38; CTD; 1 papers
- TNFRSF14 (TNF receptor superfamily member 14): score 0.37; CGI; 0 papers
- MTHFR (methylenetetrahydrofolate reductase): score 0.34; CTD; 1 papers
- KDSR (3-ketodihydrosphingosine reductase): score 0.32; CTD; 1 papers
- MTR (5-methyltetrahydrofolate-homocysteine methyltransferase): score 0.32; CTD; 1 papers
- TYMS (thymidylate synthetase): score 0.32; CTD; 1 papers
- RRAGC (Ras related GTP binding C): score 0.32; CTD; 1 papers
- ATP6V1B2 (ATPase H+ transporting V1 subunit B2): score 0.31; CTD; 1 papers
- MYD88 (MYD88 innate immune signal transduction adaptor): score 0.31; CTD; 1 papers
- TNFAIP3 (TNF alpha induced protein 3): score 0.31; CTD; 1 papers
- ATP6AP1 (ATPase H+ transporting accessory protein 1): score 0.30; CTD; 1 papers
- EBF1 (EBF transcription factor 1): score 0.30; CTD; 1 papers
- IFNA2 (interferon alpha 2): score 0.30; CTD; 1 papers
